peroxisome biogenesis disorder 4B
Xenopus tropicalis, Alliance of Genome Resources disease annotations

A peroxisomal biogenesis disorder that is characterized by the overlapping phenotypes of neonatal adrenoleukodystrophy and infantile Refsum disease and that has material basis in homozygous or compound heterozygous mutation in the PEX6 gene on chromosome 6p21.1, or overexpression of a heterozygous mutation in PEX6 due to allelic expression imbalance resulting from a polymorphism on the mutant allele in the PEX6 3-prime UTR.

Identifier: DOID:0081433
Synonyms: PBD4B; SCABD1; spinocerebellar ataxia with blindness and deafness 1
Parent terms: is a autosomal dominant disease; is a autosomal recessive disease; is a peroxisomal biogenesis disorder
Evidence codes: IEA electronic annotation

Associated genes (1):
- pex6 (peroxisomal biogenesis factor 6): implicated via orthology, IEA based on PEX6 (Hsa)
